# Agyria

Organism: Homo sapiens
Source: Enrichr library DisGeNET
Set type: genes associated with a disease
Resource: https://www.disgenet.org

Genes (47):
ATP6V1A, LARGE1, CRPPA, B3GALNT2, FKTN, RXYLT1, TUBB2B, WDR62, ACTB, POMT1, KATNB1, RAB3GAP2, COL4A1, OCLN, PAFAH1B1, SLC25A19, LAMB1, POMK, CDK5, PSAT1, FKRP, DAG1, POMGNT2, ACTG1, CRADD,
HIC1, ATP6V1E1, ATP6V0A2, PEX13, YWHAE, TUBA1A, FTO, TMTC3, ARX, RAB18, PHGDH, DCX, KIF2A, POMT2, B4GAT1, ZIC1, RAB3GAP1, TUBB3, TBC1D20, TUBA1B, POMGNT1, NDE1
